GO term: N-acetyl-gamma-glutamyl-phosphate reductase (NADP+) activity
Species: Pseudomonas aeruginosa PAO1
Database: Gene Ontology annotations
Description: Catalysis of the reaction: N-acetyl-L-glutamate 5-semialdehyde + NADP+ + phosphate = N-acetyl-5-glutamyl phosphate + NADPH + H+.
Identifier: GO:0003942
Parent terms: is a oxidoreductase activity, acting on the aldehyde or oxo group of donors, NAD or NADP as acceptor
Aspect: molecular function
Evidence codes: IBA biological aspect of ancestor; IEA electronic annotation

Genes annotated directly (1):
- argC (N-acetyl-gamma-glutamyl-phosphate reductase): enables, IEA; IBA
